Organism: Saccharomyces cerevisiae S288C
Source: Gene Ontology annotations
Aspect: biological process
Evidence codes: IDA direct assay; IMP mutant phenotype; IPI physical interaction

Genes annotated directly (6):
- PEF1 (Pef1p): involved in, IDA PMID:22792405; IMP PMID:22792405; IPI with SEC31 PMID:22792405
- SAR1 (Arf family GTPase SAR1): involved in, IDA PMID:14627716; IDA PMID:15665868
- SEC12 (Sar family guanine nucleotide exchange factor SEC12): involved in, IDA PMID:8377826
- SEC16: involved in, IDA PMID:12235121
- SEC23 (GTPase-activating protein SEC23): involved in, IDA PMID:8451644
- SED4 (GTPase-activating protein SED4): involved in, IDA PMID:21291503

GO term: COPII vesicle coat assembly
The addition of COPII proteins and adaptor proteins to ER membranes during the formation of transport vesicles, forming a vesicle coat.
Identifier: GO:0048208
Synonyms: COPII coating of ER-derived vesicle; COPII vesicle coat formation; COPII vesicle coating
Parent terms: is a vesicle coat assembly; is a protein-containing complex assembly; part of COPII-coated vesicle budding
